Organism: Homo sapiens
Source: Probes & Drugs

Targets (4):
- ADRB1 (adrenoceptor beta 1): biochemical pActivity 5.41
- ADRB2 (adrenoceptor beta 2): modulator; biochemical pActivity 8.4; cellular pActivity 9.2
- DRD2 (dopamine receptor D2): modulator; biochemical pActivity 7.0; cellular pActivity 8.52
- PDE4A (phosphodiesterase 4A): cellular pActivity 7.42

Compound: SIBENADET
